PMC6412103-mmc1.docx-5-M00695 ETF P 8 350E-5 N 428 31 5 1 TEAD2
Homo sapiens, Enrichr library Rummagene transcription factors

Study: PMC6412103
Set type: gene sets mined from supplementary tables of open-access papers
Resource: https://rummagene.com/

Genes (108):
- ARHGAP26 (Rho GTPase activating protein 26)
- BLTP2 (bridge-like lipid transfer protein family member 2)
- CCDC47 (coiled-coil domain containing 47)
- CHMP5 (charged multivesicular body protein 5)
- CNIH4 (cornichon family member 4)
- FNBP1 (formin binding protein 1)
- FNTA (farnesyltransferase, CAAX box, subunit alpha)
- FOXO3 (forkhead box O3)
- FRMD3 (FERM domain containing 3)
- FXN (frataxin)
- FXYD5 (FXYD domain containing ion transport regulator 5)
- FYN (FYN proto-oncogene, Src family tyrosine kinase)
- G0S2 (G0/G1 switch 2)
- G3BP1 (G3BP stress granule assembly factor 1)
- GALNT10 (polypeptide N-acetylgalactosaminyltransferase 10)
- GALNT2 (polypeptide N-acetylgalactosaminyltransferase 2)
- GALNT6 (polypeptide N-acetylgalactosaminyltransferase 6)
- GDI2 (GDP dissociation inhibitor 2)
- GMEB1 (glucocorticoid modulatory element binding protein 1)
- GNB1 (G protein subunit beta 1)
- GOLIM4 (golgi integral membrane protein 4)
- GORASP2 (golgi reassembly stacking protein 2)
- GTF2I (general transcription factor IIi)
- GTF3C4 (general transcription factor IIIC subunit 4)
- H2AX (H2A.X variant histone)
- HACD3 (3-hydroxyacyl-CoA dehydratase 3)
- HADH (hydroxyacyl-CoA dehydrogenase)
- HDLBP (high density lipoprotein binding protein)
- HHEX (hematopoietically expressed homeobox)
- HIP1R (huntingtin interacting protein 1 related)
- HK1 (hexokinase 1)
- HMG20A (high mobility group 20A)
- HMGB2 (high mobility group box 2)
- HMOX1 (heme oxygenase 1)
- HNRNPD (heterogeneous nuclear ribonucleoprotein D)
- HNRNPM (heterogeneous nuclear ribonucleoprotein M)
- HSP90AA1 (heat shock protein 90 alpha family class A member 1)
- HSP90AA4P (heat shock protein 90 alpha family class A member 4, pseudogene)
- HSP90AB1 (heat shock protein 90 alpha family class B member 1)
- HSP90AB3P (heat shock protein 90 alpha family class B member 3, pseudogene)
- HSPA5 (heat shock protein family A (Hsp70) member 5)
- HSPA8 (heat shock protein family A (Hsp70) member 8)
- ICAM1 (intercellular adhesion molecule 1)
- IFNAR2 (interferon alpha and beta receptor subunit 2)
- IL10RA (interleukin 10 receptor subunit alpha)
- IL10RB (interleukin 10 receptor subunit beta)
- IL6R (interleukin 6 receptor)
- INPP1 (inositol polyphosphate-1-phosphatase)
- IRAK1 (interleukin 1 receptor associated kinase 1)
- ISCU (iron-sulfur cluster assembly enzyme)
- ITGA4 (integrin subunit alpha 4)
- ITM2C (integral membrane protein 2C)
- ITPKB (inositol-trisphosphate 3-kinase B)
- JPH3 (junctophilin 3)
- JUP (junction plakoglobin)
- KEAP1 (kelch like ECH associated protein 1)
- KHDRBS1 (KH RNA binding domain containing, signal transduction associated 1)
- KIF1B (kinesin family member 1B)
- KITLG (KIT ligand)
- KLC1 (kinesin light chain 1)
- KPNA1 (karyopherin subunit alpha 1)
- KPNB1 (karyopherin subunit beta 1)
- LGALS1 (galectin 1)
- LIMK2 (LIM domain kinase 2)
- LY6E (lymphocyte antigen 6 family member E)
- M6PR (mannose-6-phosphate receptor, cation dependent)
- MACROH2A1 (macroH2A.1 histone)
- MAFB (MAF bZIP transcription factor B)
- MAGEH1 (MAGE family member H1)
- MAML1 (mastermind like transcriptional coactivator 1)
- MAP1LC3B (microtubule associated protein 1 light chain 3 beta)
- MAP1LC3B2 (microtubule associated protein 1 light chain 3 beta 2)
- MAP2K1 (mitogen-activated protein kinase kinase 1)
- MAP3K5 (mitogen-activated protein kinase kinase kinase 5)
- MBD4 (methyl-CpG binding domain 4, DNA glycosylase)
- MDN1 (midasin AAA ATPase 1)
- MICAL2 (microtubule associated monooxygenase, calponin and LIM domain containing 2)
- MPRIP (myosin phosphatase Rho interacting protein)
- MPZL1 (myelin protein zero like 1)
- MRM2 (mitochondrial rRNA methyltransferase 2)
- MRPL43 (mitochondrial ribosomal protein L43)
- MRPL47 (mitochondrial ribosomal protein L47)
- MRPL49 (mitochondrial ribosomal protein L49)
- MTF2 (metal response element binding transcription factor 2)
- MTX1 (metaxin 1)
- MX1 (MX dynamin like GTPase 1)
- MX2 (MX dynamin like GTPase 2)
- NAMPT (nicotinamide phosphoribosyltransferase)
- NCOA1 (nuclear receptor coactivator 1)
- NDUFS8 (NADH:ubiquinone oxidoreductase core subunit S8)
- NFE2L1 (NFE2 like bZIP transcription factor 1)
- NFIX (nuclear factor I X)
- NFKBIA (NFKB inhibitor alpha)
- OTUD4 (OTU deubiquitinase 4)
- PLPP5 (phospholipid phosphatase 5)
- PNKD (PNKD metallo-beta-lactamase domain containing)
- PRPF40A (pre-mRNA processing factor 40A)
- PSMG2 (proteasome assembly chaperone 2)
- RUBCN (rubicon autophagy regulator)
- SBNO2 (strawberry notch homolog 2)
- SMAD3 (SMAD family member 3)
- SMCO4 (single-pass membrane protein with coiled-coil domains 4)
- SPIDR (scaffold protein involved in DNA repair)
- STYXL1 (serine/threonine/tyrosine interacting like 1)
- TMEM176A (transmembrane protein 176A)
- TMEM176B (transmembrane protein 176B)
- UBE2F (ubiquitin conjugating enzyme E2 F (putative))
- UFL1 (UFM1 specific ligase 1)
